# glycolate transmembrane transporter activity

Organism: Escherichia coli K-12
Source: Gene Ontology annotations
Aspect: molecular function
Evidence codes: EXP inferred from experiment; IEA electronic annotation

Enables the transfer of glycolate from one side of a membrane to the other. Glycolate is the smallest alpha-hydroxy acid (AHA).

Genes annotated directly (3):
- actP (acetate/glycolate:cation symporter): enables, EXP PMID:14563880; IEA
- glcA (glycolate/lactate:H(+) symporter GlcA): enables, EXP PMID:11283302
- lldP (lactate/glycolate:H(+) symporter LldP): enables, EXP PMID:11785976

Identifier: GO:0043879
Synonyms: glycolic acid transmembrane transporter activity; hydroxyacetic acid transmembrane transporter activity
Parent terms: is a monocarboxylic acid transmembrane transporter activity; is a alcohol transmembrane transporter activity
